Organism: Homo sapiens
Source: GTRD 20.06
Method: at least one ChIP-seq meta-cluster of the factor in the promoter, -1000 to +100 bp from the transcription start site

Bound genes (616):
ABCB9, ABCC1, ABCG1, ABHD12, AC004160.1, AC006449.6, AC007029.1, AC008443.4, AC008738.1, AC015795.1, AC016257.1, AC022509.4, AC024451.4, AC074327.1, AC084082.1, AC084871.1, AC092674.1, AC092747.1, AC099541.1, AC099681.2, AC111170.1, AC132216.1, AC138932.5, AC245014.3, ACACA,
ACACB, ACAT1, ACTR10, ACYP1, ADAMDEC1, ADH1C, ADH7, ADK, AGPAT1, AHCYL2, AIMP1, AK6, AL031666.3, AL109614.1, AL109930.1, AL139420.2, AL158071.4, AL161937.1, AL357033.3, AL391069.3, AL627309.1, ALG2, ALOX5AP, ALOXE3, AMN1,
AMN1-AS1, ANKRD55-AS1, AOAH-IT1, AP000753.1, AP001267.1, AP3M1, AP3S1, APEX1, APOL3, AQP4-AS1, ARAF, ARHGAP11A, ARHGEF2, ARID2, ARID3A, ATF6, ATF6-DT, ATG12, ATP5MG, ATP6V0A1, ATP6V0D1, AVIL, AVL9, AXDND1, B4GALT5,
BABAM2, BAG6, BAIAP2, BCAR3, BCKDHA, BLCAP, BLM, BMF, BUD31, BZW1, C11orf68, C19orf38, C19orf48P, C19orf84, C1QA, C6orf52, CACTIN, CALCOCO2, CAMKK1, CAPRIN1, CAVIN2, CCDC106, CCDC162P, CCDC57, CCT4,
CD55, CDKN2AIP, CELF3, CEP76, CEP97, CFAP418, CFDP1, CFLAR-AS1, CHIC2, CHRND, CHROMR, CIITA, CLHC1, CNOT9, CNPY2, COG4, COMMD1, COPS3, COX7A2L, COXFA4, CRPPA-AS1, CTTNBP2, CUEDC1, CWC25, CXCL16,
CXCL8, CYTIP, DAAM1, DCAF11, DCTN1, DDX39B, DDX39B-AS1, DDX51, DECR1, DNAAF10, DNAAF19, DNAJC28, DNASE2B, DPH6, DPH6-DT, DRAP1, DRC9, DUS1L, DYNC1LI2, DYNC1LI2-DT, DYNLT4, DZANK1, E2F4, EBI3, ECHDC3,
EEF1A1, EEF1D, EFTUD2, EIF2AK3, EIF2S3, EIF4A1P7, EIF4ENIF1, ELMO2, EMC1, ENSG00000144785, ENSG00000163156, ENSG00000198948, ENSG00000205464, ENSG00000213148, ENSG00000220412, ENSG00000221031, ENSG00000227028, ENSG00000227243, ENSG00000227486, ENSG00000229228, ENSG00000229647, ENSG00000229792, ENSG00000230530, ENSG00000231170, ENSG00000232743,
ENSG00000234784, ENSG00000236318, ENSG00000239332, ENSG00000239969, ENSG00000240875, ENSG00000242073, ENSG00000242154, ENSG00000244619, ENSG00000245958, ENSG00000249590, ENSG00000249887, ENSG00000250222, ENSG00000250986, ENSG00000251203, ENSG00000253133, ENSG00000253186, ENSG00000254811, ENSG00000255300, ENSG00000255641, ENSG00000255819, ENSG00000256028, ENSG00000256632, ENSG00000258082, ENSG00000258476, ENSG00000258694,
ENSG00000259106, ENSG00000259702, ENSG00000260923, ENSG00000261265, ENSG00000261886, ENSG00000262633, ENSG00000262728, ENSG00000267477, ENSG00000268711, ENSG00000270775, ENSG00000271086, ENSG00000271343, ENSG00000271430, ENSG00000271888, ENSG00000275294, ENSG00000275871, ENSG00000277143, ENSG00000277828, ENSG00000278999, ENSG00000279320, ENSG00000279407, ENSG00000279567, ENSG00000279799, ENSG00000280053, EPB41L3,
ERVE-5, ESRRA, EWSR1, EXOSC5, FABP3, FAM187A, FARS2, FGGY, FMN1, FZD1, GADD45GIP1, GGA3, GGCX, GOLGA5, GORAB, GORAB-AS1, GOSR2, GPR137B, GPX3, GSAP, GSN, GSN-AS1, GTF2IP12, H3C9P, HADHA,
HADHB, HEY1, HK1, HOXA13, HS1BP3-IT1, HS2ST1, HSPA1B, HSPA9, HUS1, ICE1, ILF2, INO80B, INO80B-WBP1, INTS12, IPO13, IQGAP3, IRGQ, ITGA11, ITIH1, JADE1, JARID2, JRK, KAT7, KCNE1, KCTD10,
KLF13, KLRC2, KRT13, LASP1, LCP1, LGALS3BP, LGR4, LINC00886, LINC00964, LINC01354, LINC01623, LINC01962, LINC02002, LINC02683, LINC02739, LINC03009, LNX1, LOC100131496, LOC101926956, LOC101927259, LOC101927588, LOC101929609, LOC105370777, LOC105371597, LOC105373888,
LOC105375743, LOC105378933, LOC124900559, LOC124903031, LOC124906209, LOXL2-AS1, LRP3, LRR1, LYAR, LYRM4, LYSMD1, MAPKAPK5, MAPKAPK5-AS1, MARVELD1, MECP2, MED29, MEF2C, MFSD6, MGAT5, MIR1208, MIR199A1, MIR302A, MIR302C, MIR302CHG, MIR302D,
MIR30C2, MIR3202-2, MIR367, MIR4495, MIR4727, MIR7848, MIR802, MMP2, MMP8, MRPL11, MRPL28, MRPL9, MRPS5, MRPS7, MRTO4, MSANTD2, MT2A, MTCH1, MTFP1, MTFR1, MTNAP1, MYBPC1, MYNN, NCEH1, NCLN,
NDC1, NDUFA10, NEAT1, NFATC3, NFE2L1, NHLRC3, NIPAL2, NISCH, NKPD1, NME6, NOC4L, NRP1, NSUN2, NT5C2, NUP205, NUP85, NVL, OAZ3, OGFOD2, OGFRL1, OLAH, OSGEP, P2RY12, PABPC1, PACSIN2,
PAK1IP1, PARVG, PCBD2, PCBP1, PCBP1-AS1, PDAP1, PEAK3, PELATON, PES1, PI4KB, PIAS3, PIN4, PKP2, PLIN2, PLXDC1, PNO1, POLE, POLR2E, POLR3E, POLR3F, POM121, POM121C, PPP2R1B, PPP3CB, PPP3CB-AS1,
PPP6R3, PRDM1, PRKAB1, PRKAR2B, PRKCH-AS2, PRKRIP1, PRMT5, PROSER1, PSMD1, PSMD12, PSMD9, PSME2P2, PSMG2, PTGES2, PTGES2-DT, PXMP2, RAB31, RAB39B, RABGGTB, RABL2A, RABL2B, RAD17, RASGEF1C, RBAK, RBAK-RBAKDN,
RBBP5, RBKS, RBMS3, RBMS3-AS3, RCAN1, RCC1, RCL1, RDH10, REEP5, RELA, REXO1, RGS18, RGS19, RHBDD3, RHEX, RHOBTB2, RIIAD1, RN7SL108P, RN7SL813P, RND3, RNF121, RNF225, RNU5A-1, RNU5B-1, RNU5E-1,
RNU5E-4P, RNU6-1, RNU6-150P, RNU6-163P, RNU6-565P, RNU6-720P, RNU6-813P, RNU6-904P, RNVU1-14, RNVU1-15, RNY3P11, RPAP1, RPL17, RPL17-C18orf32, RPL21, RPL23AP21, RPL23AP7, RPL23AP82, RPL26P13, RPL35A, RPL7, RPLP2P4, RPN1, RPRM, RPS12,
RPS23, RPS27A, RPS29, RTN4IP1, RWDD1, RXYLT1, S100A10, S100B, SACK1A-AS1, SACM1L, SAP30, SART3, SCAP, SCAT2, SEC11C, SEC14L2, SEC61B, SELENOF, SF3B3, SKP1, SLA, SLAMF8, SLC11A1, SLC11A2, SLC19A2,
SLC1A3, SLC25A6, SLC2A5, SLC35B1, SLC39A13, SLC40A1, SLC45A4, SLCO2B1, SMAP2, SMARCD3, SMC2, SNHG3, SNHG32, SNHG5, SNORD101, SNORD45C, SNORD48, SNORD50B, SNORD58B, SNX15, SNX27, SNX33, SPATC1, SPMIP6, SPON2,
SRD5A1, SRPX, SRRM5, ST13, ST3GAL1, ST3GAL5, ST7L, STAM, STAM-DT, STAM2, STIMATE, STIMATE-MUSTN1, SUCLG1, SUDS3, SUPT3H, SUPV3L1, SYNGR2, TAF9, TBCD, TBCK, TCF7L2, TEX2, TEX26-AS2, THADA, TIGD5,
TIPARP, TM9SF1, TMC6, TMED1, TMED10, TMEM218, TMEM87B, TMIGD3, TMSB10, TNS3, TPRA1, TRIB3, TSKU, TSKU-AS1, TSN, TSNAX, TSNAX-DISC1, TSNAX-DT, TTC39A, TTC8, TTLL4, TXNIP, U91324.1, UBALD2, UBE2I,
UBE3B, UBR1, UFM1, UPF1, UPF2, USP37, USP4, VCF1, VDAC2, VLDLR-AS1, VPS35L, VPS8, VTI1B, VTRNA1-1, VTRNA1-2, VWA5A, WASHC4, XNDC1N, XPNPEP3, XPO6, XTBD1P3, Y_RNA, Z99572.1, ZBED3-AS1, ZC2HC1C,
ZC3H12D, ZC3H18, ZDHHC4, ZFAND5, ZFHX4-AS1, ZFP1, ZMYND8, ZNF12, ZNF276-AS1, ZNF329, ZNF383, ZNF576, ZNF585B, ZNF653, ZRANB2, ZRANB2-DT

Factor: NCOA2 (nuclear receptor coactivator 2)
